Set: G02628JF
Species: Homo sapiens
Database: Harmonizome dataset GlyGen Glycosylated Proteins
Link: https://glygen.org/glycan/G02628JF
Set type: glycan
Association: protein-ligand (chemical) associations curated from protein association studies
Measurement: association by literature curation

Genes (35):
MMP1, LTF, GOLGA8A, APOD, PIGR, FN1, HSPG2, PTGDS, LUM, IGHA2, PRELP, CLU, INSL6, IL18BP, CSN1S1, GLG1, YTHDF3, AZGP1, PIP, BGN, UMOD, HP, ST3GAL1, TM9SF3, GFRA1,
IGHM, GOLM1, GNS, PROC, OLFML3, EFNA3, AMBP, PAEP, CCDC138, SERPINA1
